# autosomal recessive nonsyndromic hearing loss 30

Organism: Homo sapiens
Source: GenCC gene-disease validity submissions

Genes (1):
- MYO3A (myosin IIIA): moderate (semidominant, Ambry Genetics); definitive (autosomal recessive, Ambry Genetics); strong (autosomal recessive, Labcorp Genetics (formerly Invitae)) PMID:250852 PMID:251448; strong (autosomal recessive, PanelApp Australia) PMID:21165622 PMID:23990876

Identifier: MONDO:0011774
